Organism: Mus musculus
Source: miEAA, GO Annotations indirect mature

microRNAs (26):
mmu-miR-146a-5p, mmu-miR-7001-3p, mmu-miR-466i-5p, mmu-miR-466d-5p, mmu-miR-692, mmu-miR-466i-3p, mmu-miR-98-5p, mmu-miR-148a-3p, mmu-miR-1894-5p, mmu-miR-124-3p, mmu-miR-377-3p, mmu-miR-466q, mmu-miR-342-3p, mmu-miR-362-3p, mmu-miR-669c-3p, mmu-miR-467f, mmu-miR-466k, mmu-miR-206-3p, mmu-miR-19b-3p, mmu-miR-329-3p, mmu-miR-3473c, mmu-miR-466f-3p, mmu-miR-1a-3p, mmu-miR-466l-5p, mmu-miR-181a-5p,
mmu-miR-3091-5p

microRNA set: hepatocyte differentiation (GO:0070365)
